Curated Gene Ontology annotations of one organism
Evidence codes: ISS sequence or structural similarity

mitochondrial inner membrane (cellular component, GO:0005743)
- MT-CYB (Cytochrome b): located in, ISS

Organism: Idiurus macrotis
